# mitotic spindle

Organism: Danio rerio
Source: Gene Ontology annotations
Aspect: cellular component
Evidence codes: IBA biological aspect of ancestor; IDA direct assay; IEA electronic annotation; ISS sequence or structural similarity

A spindle that forms as part of mitosis. Mitotic and meiotic spindles contain distinctive complements of proteins associated with microtubules.

Genes annotated directly (4):
- clasp2 (cytoplasmic linker associated protein 2): colocalizes with, ISS | is active in, IBA
- eml3 (EMAP like 3): located in, IEA
- map9 (microtubule-associated protein 9): located in, IDA PMID:24553125
- irag2 (inositol 1,4,5-triphosphate receptor associated 2): located in, IDA PMID:22542100

Genes annotated directly: is active in, IBA (8):
nusap1, cdc14b, kif11, ska1, cdc14ab, haus3, tpx2, spout1

Genes annotated directly: located in, ISS (5):
sirt2 agbl5 rtraf ska3 trappc14

Further genes annotated to more specific terms (8):
katna1 haus6 haus2 rmdn3 bccip numa1 sack1d rae1

Identifier: GO:0072686
Parent terms: is a spindle
Child terms with annotated genes: mitotic spindle pole (7); mitotic spindle microtubule (2)
